GO term: putamen development
Species: Macaca mulatta
Database: Gene Ontology annotations
Description: The progression of the putamen over time from its initial formation until its mature state. The putamen is the lens-shaped basal ganglion involved with control of voluntary movement in the brain.
Identifier: GO:0021758
Parent terms: is a neural nucleus development; part of striatum development
Aspect: biological process
Evidence codes: IEA electronic annotation; ISS sequence or structural similarity

Genes annotated directly (1):
- FOXP2 (forkhead box P2): involved in, IEA; ISS
